Organism: Homo sapiens
Source: KEA3, STRING library
Content: functional partners from STRING

Associated proteins (548):
A1BG-AS1, A3GALT2, AATF, ABHD6, ABL1, ABO, ACTB, ACTG1, ACVR1B, ADAM32, ADCK2, ADCY8, AGBL4, AGO2, AKT1, AKT1S1, AKT2, AKT3, ALB, ALOX5, ANKRD39, ANXA5, AP1G2, ARPC1B, ARPC5,
ATF1, ATF2, ATF4, ATG14, ATG5, ATG7, ATM, ATP7A, ATR, ATRIP, AURKA, AURKB, BAG1, BAG2, BAG5, BCAR3, BCHE, BCL2L1, BCL3, BECN1, BLK, BOK, BRCA1, BRCA2, C18orf54,
CAMK2A, CAMK2D, CAMK2G, CAMK4, CAPZA1, CASP3, CASP7, CASP8, CASP9, CAT, CBX2, CBX4, CBX6, CBX8, CCL2, CCNA2, CCND1, CD274, CD40, CD44, CD80, CD86, CDC25A, CDC25B, CDC25C,
CDC42, CDK1, CDK10, CDK15, CDK16, CDK17, CDK18, CDK2, CDK3, CDK4, CDK5, CDK5RAP3, CDK6, CDK7, CDK9, CDKL1, CDKL2, CDKL4, CDKN1A, CDKN2A, CEBPA, CEBPB, CEP131, CERS2, CFL1,
CHEK1, CHEK2, CLK2, CLSPN, COL18A1, COX7A1, CPSF4, CREB1, CRYAB, CSF2, CSK, CSNK1D, CSNK2A2, CSNK2B, CTDNEP1, CTDSP1, CTDSP2, CTDSPL, CTNNB1, CTSZ, CXCL1, CXCL8, CYBA, CYBB, CYCS,
DAPK3, DAXX, DAZL, DCLK2, DDIT3, DDX17, DDX5, DECR1, DES, DHODH, DHX16, DNAJA2, DNAJC3, DUSP1, DUSP10, DUSP12, DUSP16, DUSP2, DUSP3, DUSP4, DUSP5, DUSP6, DUSP7, DUSP8, DYRK3,
EDF1, EEF2, EEF2K, EFHD2, EGF, EGFR, EGR1, EIF2D, EIF4A1, EIF4A2, EIF4E, EIF4EBP1, EIF4G1, EIF4G2, ELAVL1, ELK4, EMC7, EPO, EPOR, ERBB2, ETV1, FADD, FASLG, FASTKD4, FN1,
FOS, FOSB, FOXN3, FOXO1, FOXO3, FRK, FYN, GADD45A, GAPDH, GBGT1, GLT6D1, GNAI1, GNAI3, GRB2, GSK3A, GSK3B, H2AB1, H2AC14, H2AC20, H2AC6, H2AC7, H2AJ, H2AX, H2AZ1, H2AZ2,
H2BC1, H2BC11, H2BC12, H2BC12L, H2BC13, H2BC14, H2BC15, H2BC17, H2BC21, H2BC3, H2BC5, H2BC9, H3-7, HCK, HDAC6, HIF1A, HMOX1, HNRNPA0, HNRNPD, HNRNPL, HRAS, HSF1, HSP90AA1, HSP90AB1, HSPA4,
HSPA5, HSPB1, HSPB2, HSPB3, HSPB6, HSPB7, HSPB8, HUS1, HYPK, ICAM1, IFNG, IFRD1, IGF1, IKBKB, IL10, IL1A, IL1B, IL1R1, IL4I1, IL6, ILK, INS, IRAK1, IRAK4, ISCU,
ITPKB, ITPKC, JAK1, JAK2, JKAMP, JUN, JUND, KDR, KHSRP, KIF13B, KRAS, KSR2, LAMTOR2, LCK, LGALS4, LIMK1, LMNA, LPXN, LSP1, LTA, LYN, MADD, MAP2K1, MAP2K2, MAP2K3,
MAP2K4, MAP2K5, MAP2K6, MAP2K7, MAP3K1, MAP3K10, MAP3K11, MAP3K12, MAP3K13, MAP3K14, MAP3K21, MAP3K3, MAP3K5, MAP3K7, MAP3K8, MAP3K9, MAPK1, MAPK10, MAPK11, MAPK12, MAPK13, MAPK14, MAPK15, MAPK3, MAPK4,
MAPK6, MAPK7, MAPK8, MAPK9, MAPKAP1, MAPKAPK3, MAPKAPK5, MAPKBP1, MAX, MBP, MCL1, MDM2, MEF2A, MEF2C, MINK1, MKKS, MKNK1, MKNK2, MMP2, MMP9, MOS, MPP2, MS4A3, MTOR, MYC,
MYCBP2, MYD88, MYH15, MYOZ3, NADK, NCF1, NCF2, NCK1, NCK2, NEFH, NEK2, NEK6, NEK7, NELFCD, NF1, NFATC2, NFKB1, NFKB2, NFKBIA, NFKBIE, NIM1K, NOS1, NPRL2, NRAS, NUAK1,
NUAK2, OXSR1, PABPC1, PAK1, PAK2, PAK3, PAK4, PALS2, PARN, PDCD1LG2, PDE4A, PDIK1L, PDK2, PDPK1, PEAK1, PELI1, PELI2, PELI3, PFKFB3, PHC1, PHC2, PHC3, PHKA2, PI16, PI3,
PIAS2, PIM1, PIM2, PIM3, PINK1, PKMYT1, PKN1, PKN2, PLA2G2A, PLA2G4A, PLAGL1, PLCXD2, PLEK, PLEKHA6, PLK1, POLR1A, PPARGC1B, PPM1A, PPM1B, PPM1D, PPP2CB, PPRC1, PRF1, PRKAA2, PRKACA,
PRKAG1, PRSS12, PSMB5, PSMC4, PSMC6, PTEN, PTGS2, PTK6, PTK7, PTPA, RAB29, RABEP2, RAC2, RAD21, RAD21L1, RAF1, RAP1A, RASA3, RASGRP1, RASGRP4, RCSD1, REC8, REL, RELA, RELB,
RHEB, RHOA, RICTOR, RILPL2, RING1, RIPK1, RIPK2, RIPK3, RMI1, RNASET2, RNF2, ROCK1, RPL28, RPS6, RPS6KA1, RPS6KA4, RPS6KA5, RPS6KB1, RPS6KB2, RRAS, RUBCN, SART3, SEMA4A, SGK1, SGK2,
SGK3, SHC1, SLC6A17, SLIRP, SMAD2, SMAD3, SMG7, SMN1, SOD1, SQSTM1, SRC, SRF, SRPK1, SRPK2, SRPK3, SRRT, STAT1, STAT3, STAT5A, STAT6, STEAP1, STEAP1B, STK11, STK16, STK17B,
STK24, STK25, STK26, STK3, STK32A, STK4, STMN1, TAB1, TAB2, TCEA1, TCF3, TEN1-CDK3, TGM6, TH, THAP12, THEM4, TIAL1, TLR1, TLR10, TLR2, TLR3, TLR4, TLR5, TLR6, TLR7,
TLR8, TLR9, TMOD4, TMPRSS11E, TMPRSS11F, TNF, TNFAIP3, TNFRSF1A, TNIP1, TNK2, TNPO1, TOPBP1, TP53, TRAF4, TRAF6, TRIM2, TRIM28, TRIM29, TRIP11, TRIP12, TSC1, TSC2, TSLIG3A, TSLIG3B, TSLIG3C,
TSNARE1, TSSK4, TSSK6, TTN, TXNL1, UBE2J1, UBE2J2, UBLCP1, UVRAG, VEGFA, WASF1, WDTC1, XBP1, XIAP, YARS2, YWHAE, YWHAZ, ZFP36, ZFP36L1, ZFP36L2, ZMPSTE24, ZNF32, ZYX

Kinase: MAPKAPK2 (MAPK activated protein kinase 2)
